Organism: Homo sapiens
Source: ChEA3 tissue library, ovary
Content: genes co-expressed with the factor in samples of this tissue

Co-expressed genes (300):
PFN1, RSAD1, YDJC, TUFM, SLC25A39, SNX17, PPM1G, PTBP1, MLF2, TRIM28, SRM, C19orf73, STUB1, TOMM40, MAZ, EIF5A, SENP3, TRAP1, RPS2, POLDIP2, MPG, GPS1, MAP2K2, PHB1, EPOP,
GRWD1, SGTA, SLC25A10, SIGMAR1, ADRM1, SLC52A2, MRPL12, SAPCD2, RNF40, GALK1, CLPP, PRR14, RNF187, TGFB1, SPOUT1, SLC5A6, SPATA2L, BCKDK, BAG6, MRPS2, SHPK, PGP, ZNF787, IRF2BP1, RUVBL2,
RPL13, CIAO1, EIF3B, H2AX, GSK3A, EXOSC4, PUSL1, PAXX, TP53I13, UFSP1, AKT1S1, PDXP, TMUB1, UBE2SP2, NCLN, ATP5F1B, TMEM52, ATP5MF-PTCD1, BRAT1, MRPL38, SSNA1, MLST8, HSPB1P1, MED22, RP11-80H5.5,
IPO4, NME4, DUS1L, CYC1, G6PC3, NME2, EIF4A1, CHLSN, MPDU1, ANTKMT, MAFA, VARS1, RPS2P7, TMEM214, VPS4A, TLCD1, RRP1, PPP4C, EEF2, FASTKD4, NUDT8, RABL6, RP11-343C2.11, PPP5C, MRPS34,
NT5C, CCT7, SCAND1, NOC2L, HNRNPAB, DYNC2I2, RECQL4, INAFM1, KPTN, ISL2, SZRD1, PMPCA, MRPL4, DVL2, B3GAT3, ACOT7, SMIM45, PDF, CLUH, DDX56, ZMYND19, C8orf82, APEH, C19orf81, MACROD1,
NME1, ATAD3A, GFER, PELP1, SLC35B2, NFKBIL1, TUBB4B, RING1, TRMT2A, AC007969.5, UBE2S, MPV17L2, IMP4, EMC8, HNRNPL, EIF4A1P4, NICOL1, AHCY, PKMYT1, NLE1, MCRIP2, AC009245.3, CTD-2021A8.2, SNAPC2, PTPA,
TMEM203, ZNF668, WDR5, TMEM161A, GADD45GIP1, TIMM44, SNRPB, ZNF768, PPP2R5D, SRRT, RAB1B, PPIAP29, CTD-2576F9.1, YIF1A, C1QBP, NAA10, ASB13, POLD1, ABHD12, RPL28, NPRL3, SRSF9, CTD-2021A8.3, ENTR1, DCXR,
RALY, RPL7AP66, TMEM177, SLC4A2, SF3A2, DAZAP1, SNRNP25, TPD52L2, CDT1, PRR22, GAMT, EIF4A1P2, ELAC2, RP11-324J13.1, IRF3, PPP1CA, POLD2, HMBS, MRPL23, MTFP1, NOC4L, RCC1, GINS2, SLC39A3, SMPD2,
FZD9, SNF8, RCC1L, FAM131C, SLX9, DDX49, RPL7AP11, MRPL41, CAD, RCE1, RNPS1, KIF22, ADAM15, HNRNPM, MTA1, FASN, SNRNP70, HMG20B, ITPKA, ECSIT, EWSR1, ARL6IP4, SMARCD2, RP11-174O3.1, MTA2,
RPS2P55, GMPPA, CCDC124, CHMP1A, HNRNPA0, RPL8, HES6, PRMT1, GRINA, ARHGDIA, ATP6AP1, ENDOG, METRN, CTA-215D11.4, AURKAIP1, C17orf100, RNF126, EDC4, PYCR3, PLD6, PPDPF, RRS1, FLYWCH2, RPSAP19, DGCR6L,
SF3B4, UNC119, BORCS6, LIG1, ARF1, AKR7A2, YKT6, SHISA8, CTB-50L17.10, POLR3H, RPS24P8, KHSRP, NME3, DDX39B, HNRNPABP1, DHRS13, PGAM5, HIRA, PCBP1, MBLAC1, XRCC3, TCOF1, RPSAP8, HDAC1, RP4-669L17.8,
CCDC85B, CDK4, THAP7, CBARP, BRF2, IDH3G, TEDC2, BSG, BOLA1, THOP1, WDR18, ADM5, CFL1, GNB2, CDC45, FBXL19, PNKP, EIF3G, SDF4, TMEM115, RP11-573D15.1, SSBP4, TTLL12, PTOV1, ZNRF2P1

Transcription factor: PREB (prolactin regulatory element binding)
